# decreased circulating growth hormone level

Organism: Mus musculus (genes given as human orthologs)
Source: Harmonizome dataset MPO Gene-Phenotype Associations
Set type: phenotype
Association: gene-phenotype associations from phenotyping studies of knockout mice
Measurement: association by various assays depending on phenotype

less than the expected blood concentration of the hormone that promotes body growth, fat mobilization, and inhibition of glucose utilization (Mammalian Phenotype Ontology, MP_0005120)

Genes (16):
- BRS3 (bombesin receptor subtype 3)
- DRD2 (dopamine receptor D2)
- FGF21 (fibroblast growth factor 21)
- GHRHR (growth hormone releasing hormone receptor)
- HMX2 (H6 family homeobox 2)
- HMX3 (H6 family homeobox 3)
- IGF1 (insulin like growth factor 1)
- JUND (JunD proto-oncogene, AP-1 transcription factor subunit)
- LATS1 (large tumor suppressor kinase 1)
- MBOAT4 (membrane bound ghrelin O-acyltransferase MBOAT4)
- PAX6 (paired box 6)
- PCSK1 (proprotein convertase subtilisin/kexin type 1)
- PROP1 (PROP paired-like homeobox 1)
- RIMS2 (regulating synaptic membrane exocytosis 2)
- SERP1 (stress associated endoplasmic reticulum protein 1)
- SOCS2 (suppressor of cytokine signaling 2)

Link: http://www.informatics.jax.org/searches/Phat.cgi?id=MP:0005120
